Organism: Homo sapiens
Source: Harmonizome dataset PFOCR Pathway Figure Associations 2024
Set type: pathway
Association: protein-pathway associations extracted from figures in published literature
Measurement: association by literature curation

Genes (7):
- FOXK2 (forkhead box K2)
- VHL (von Hippel-Lindau tumor suppressor)
- TXNIP (thioredoxin interacting protein)
- SIN3A (SIN3 transcription regulator family member A)
- EZH2 (enhancer of zeste 2 polycomb repressive complex 2 subunit)
- REST (RE1 silencing transcription factor)
- BAP1 (BRCA1 associated deubiquitinase 1)

Set: PMC11089157__F5
Emerging roles of FOXK2 in cancers and metabolic disorders (Pathway Figure Optical Character Recognition, )
Study: PMC11089157
Link: https://pfocr.wikipathways.org/figures/PMC11089157__F5.html
